igd immunoglobulin complex
Homo sapiens, Harmonizome dataset COMPARTMENTS Text-mining Protein Localization Evidence Scores

A protein complex composed of two identical immunoglobulin heavy chains of the IgD isotype and two identical immunoglobulin light chains, held together by disulfide bonds. An IgD immunoglobulin complex may be embedded in the plasma membrane or present in the extracellular space, in mucosal areas or other tissues, or circulating in the blood or lymph. (Gene Ontology, GO_0071738)

Set type: cellular component
Association: protein-cellular component associations from automated text-mining of biomedical literature
Measurement: association by text-mining

Genes (70):
CD5, CRNN, CD40, CD79A, CD22, CD38, BCAP29, CD19, CD27, IGH, FCER2, IL4, IGHV4-34, CD72, CD74, IGHV4-39, CD40LG, BCAP31, CD69, SPPL2A, IL27RA, NUB1, IL13, IGHV3-9, CD1E,
LYZ, PTPRC, EGR1, PREB, CD24, TLR9, SIGLEC10, TNFRSF13C, CD4, HLA-DQB3, HLA-DRB5, BCR, HLA-DRB4, MERTK, IGHV1-2, TFRC, MTDH, TNFSF13B, CR2, CSF3, CD9, SELL, SLURP1, ITGAL, CCND1,
THY1, TRAC, GPR176, ITGAE, TMEM11, CD79B, CD1C, CFP, SPAG9, ALPG, ALPL, ALPP, PHYH, TLR1, HM13, OAT, GCLC, IL5, B3GAT1, TRIM37
